protein deacetylase activity
Homo sapiens, Harmonizome dataset GO Molecular Function Annotations

Catalysis of the hydrolysis of an acetyl group or groups from a protein substrate. (Gene Ontology, GO_0033558)

Link: http://amigo.geneontology.org/amigo/term/GO:0033558
Set type: molecular function
Association: gene-molecular function associations from curated gene annotations
Measurement: association by literature curation

Genes (26):
ATXN3L, BRMS1, BRMS1L, HDAC1, HDAC10, HDAC11, HDAC2, HDAC3, HDAC4, HDAC5, HDAC6, HDAC7, HDAC8, HDAC9, MTA2, NACC2, SALL1, SIN3A, SIN3B, SIRT1, SIRT2, SIRT3, SIRT4, SIRT6, SIRT7,
SUDS3
